abnormal brachial lymph node morphology
Mus musculus, Mouse Genome Informatics, Mammalian Phenotype annotations of single-gene genotypes

any structural anomaly of the lymph nodes located along the brachial vein that receive drainage from most of the free upper limb and send efferent vessels to the central axillary lymph nodes

Identifier: MP:0005231
Synonyms: brachial lymph node abnormalities; humeral axillary lymph node abnormalities
Parent terms: is a abnormal peripheral lymph node morphology
Child terms with annotated genes: absent brachial lymph nodes (6); small brachial lymph nodes (2)

Genes whose perturbation gives this phenotype (1):
- Prkch (protein kinase C, eta): Prkch<tm1.2Gasc>/Prkch<tm1.2Gasc> PMID:22155788

Further genes annotated to more specific terms (8):
Ctnnb1, Cxcl13, Cxcr5, Lta, Ltb, Map3k14, Nfkb2, Tnf
